Organism: Homo sapiens
Source: ChEA3 tissue library, lymphatic
Content: genes co-expressed with the factor in samples of this tissue

Co-expressed genes (300):
ALG6, VCPKMT, MTRF1, ORMDL1, KATNBL1, RCOR3, ALG13, RP4-635E18.9, POLG2, PPWD1, HSPBAP1, ANAPC4, RP13-104F24.1, VPS36, PHF11, AMY2B, MFSD8, ZMYM6, EXOC1, IKZF5, GORAB, LUC7L3, C10orf88, NAA16, IL15,
ZNF224, CLK4, ERMARD, POC5, ZNF195, POGLUT1, ANKRD49, LPAR6, TGDS, STXBP3, ZDHHC6, CCT6A3P, CLK1, NMRK1, TIA1, CRBN, ARGLU1, THOC1, TMEM167B, GPHRB, EXOSC8, CH17-258A22.4, CGGBP1, SEPSECS, TENT2,
THUMPD2, ZNF83, MAPK8, CCDC82, RP11-732A19.1, ANKRD10, RSRP1, C2CD5, CNOT8, CEP120, RAB28, PRPF39, CCDC66, CCT6A2P, ZNF266, AL592183.1, PMS1, FGFR1OP2, SUPT7L, KCTD6, PYROXD1, MAP3K7, KANSL2, KLHL32, UBXN4,
USP15, C18ORF21, ABHD3, IRAK4, AGL, TTC32, UBE4A, RP11-407P18.1, PRORSD1P, NDUFAF7, ZNF655, CDRT4, ZBTB2, IFT88, IFT80, CERKL, TAS2R14, ZNF700, FAM9C, RPL21P119, ZMAT1, ZNF180, SF3B1, ZNF558, ABHD13,
KYAT3, ZBTB26, GMCL1, HMG20A, ZNF600, DMTF1, MED31, HAUS3, CH507-9B2.9, ERMN, USPL1, WDR53, FBXO3, AC066615.1, SRSF5, TRMO, RBM22, COMMD3, TPP2, CTC-451P13.1, PCMTD1, ZDHHC17, FAM185A, ST3GAL5, WDR59,
FBXO7, RBM39, ZFP2, C5orf58, SMIM11B, CDC14A, METTL18, RAB39B, CTD-2510F5.6, RP13-104F24.3, SLITRK2, THEM4, PNISR, RBM23, METAP1, CTC-493P15.2, EVI2A, IL23A, ZNF354A, BBIP1, ZBED5, TRAPPC6B, CHIC1, ZNF815P, N4BP2L1,
RP11-927P21.5, ZNF577, CEP162, CCNH, MFF, OGA, ABCA11P, CENATAC, CCDC73, SH3YL1, CRYGS, C1GALT1, E2F3P1, PSMG2, NME8, XPA, DCAF4L1, AC110615.1, INSL3, TRAV5, PABIR2, SMNDC1, RNF146, CCNDBP1, OR5G5P,
CEP57, MMGT1, SPINK8, PSMC6, FNBP4, USP16, SLF1, RNFT1, LYSMD3, PLA2G6, CEP95, PDCD6IP, SRSF11, EMB, AC017081.1, AC017081.3, LRRC39, ANKRA2, CBX3P2, TBC1D10A, SPIN3, NKTR, ACD, SLC25A36, TAMM41,
BRD7, STAG3L4, POLI, C11orf87, FAM111A, STK38, CEP85L, FBXO4, INTS6L, MTERF2, VILL, DCT, CCDC77, COMMD7, SRSF3, ARHGEF39, NPY1R, RIC8B, IDNK, NECAP1, RNF13, AZI2, VN1R1, ZUP1, MKRN2,
CMAHP, CLEC2B, SRSF7, USP21, BTAF1, CTC-448F2.6, ZNF84, ZNF365, METTL4, ABITRAM, PTBP2, MYSM1, AMZ2P1, LUZP6, TTC14, MARCHF7, MIS12, PCMTD2, TAF11, MON2, SENP6, SACM1L, ACTR6, TRA2B, ACYP1,
DEFA1, CCDC59, DAMA-236L13.20, CNBP, DPPA3, ZNF92, RP11-572P18.1, ZNF182, RP11-96K14.1, ZRSR2, INPP4A, RP11-20O24.4, RP11-15J10.1, TRDMT1, SRSF10, FAM50B, SIRT1, YAF2, DYNLT3, SPSB3, RP11-213G2.3, ZNF333, PHTF2, SHLD3, TDP2,
LMBRD1, SEC22A, CD46P1, COX11, ZCCHC8, SAXO4, ETNK1, SRSF6, RPL31P3, MSANTD2, NAPB, RP11-488L18.4, ATP8B3, FGD3, EPM2AIP1, ZNF75D, GTF2B, RP11-79D8.2, ATF2, IFNGR1, KAT2B, CDC42SE1, BMI1, FAM76B, TUBE1

Transcription factor: NR2C1 (nuclear receptor subfamily 2 group C member 1)
